Set: malaoxon
Species: Homo sapiens
Database: Harmonizome dataset CTD Gene-Chemical Interactions
Description: A dicarboxylic acid that has formula C10H19O7PS. (Chemical Entities of Biological Interest Ontology, CHEBI_6649)
Link: http://ctdbase.org/detail.go?type=chem&acc=C100082
Set type: chemical
Association: gene-chemical associations by manual literature curation
Measurement: association by literature curation

Genes (10):
- ALB (albumin)
- TRPC4 (transient receptor potential cation channel subfamily C member 4)
- TJP1 (tight junction protein 1)
- TJP2 (tight junction protein 2)
- TRPC1 (transient receptor potential cation channel subfamily C member 1)
- CLDN5 (claudin 5)
- BCHE (butyrylcholinesterase)
- OCLN (occludin)
- ACHE (acetylcholinesterase (Yt blood group))
- PNPLA6 (patatin like domain 6, lysophospholipase)
